GO term: negative regulation of aggrephagy
Species: Rattus norvegicus
Database: Gene Ontology annotations
Description: Any process that stops, prevents or reduces the frequency, rate or extent of aggrephagy.
Identifier: GO:1905336
Synonyms: down regulation of aggrephagy; down-regulation of aggrephagy; downregulation of aggrephagy
Parent terms: is a negative regulation of macroautophagy; is a regulation of aggrephagy
Regulates: negatively regulates aggrephagy
Aspect: biological process
Evidence codes: ISO sequence orthology

Genes annotated directly (2):
- Hdac6 (histone deacetylase 6): involved in, ISO
- Lypla1 (lysophospholipase 1): involved in, ISO
